Disease: dentin dysplasia type II
Species: Rattus norvegicus
Database: Rat Genome Database disease ontology annotations
Description: A dentin dysplasia characterized by primary teeth with discoloration and obliteration of the pulp chamber, and secondary teeth with normal coloration, pulps shaped like thistles or tubes, and ovoid pulp stones that has material basis in heterozygous mutation in the DSPP gene on chromosome 4q22.
Identifier: DOID:0070707
Synonyms: coronal dentin dysplasia; DD-II; dentin dysplasia, Shields type 2; dentin dysplasia, Shields type II; dentin dysplasia, type 2; DENTIN DYSPLASIA, TYPE II
Parent terms: is a autosomal dominant disease; is a dental pulp calcification; is a dentin dysplasia
Evidence codes: ISO sequence orthology

Genes annotated directly (1):
- Dspp (dentin sialophosphoprotein): ISO from OMIM
